M15.29 Cell death
Homo sapiens, BloodGen3 blood transcription modules

Module aggregate: A1
Method: co-expression across 16 blood transcriptome conditions

Genes (35):
- ATP1A1 (ATPase Na+/K+ transporting subunit alpha 1)
- ATP5F1D (ATP synthase F1 subunit delta)
- BIRC3 (baculoviral IAP repeat containing 3)
- CEBPZ (CCAAT enhancer binding protein zeta)
- CYB5B (cytochrome b5 type B)
- GVINP1 (GTPase, very large interferon inducible pseudogene 1)
- HDDC2 (HD domain containing 2)
- HLA-DRB3 (major histocompatibility complex, class II, DR beta 3)
- HLA-DRB6 (major histocompatibility complex, class II, DR beta 6 (pseudogene))
- HSPD1 (heat shock protein family D (Hsp60) member 1)
- IRF8 (interferon regulatory factor 8)
- LAT (linker for activation of T cells)
- LOC387841
- LOC642817
- LOC643287
- LOC645385
- LOC648210
- LOC650369
- MCUB (mitochondrial calcium uniporter dominant negative subunit beta)
- MRI1 (methylthioribose-1-phosphate isomerase 1)
- NAPSB (napsin B aspartic peptidase (pseudogene))
- NOP56 (NOP56 ribonucleoprotein)
- NUP88 (nucleoporin 88)
- PARP1 (poly(ADP-ribose) polymerase 1)
- PCED1B (PC-esterase domain containing 1B)
- PIK3IP1 (phosphoinositide-3-kinase interacting protein 1)
- RALGDS (ral guanine nucleotide dissociation stimulator)
- RWDD1 (RWD domain containing 1)
- SNRPB (small nuclear ribonucleoprotein polypeptides B and B1)
- SNRPN (small nuclear ribonucleoprotein polypeptide N)
- SSBP1 (single stranded DNA binding protein 1)
- SUMF2 (sulfatase modifying factor 2)
- UBE2Q2 (ubiquitin conjugating enzyme E2 Q2)
- WDR6 (WD repeat domain 6)
- WDR82 (WD repeat domain 82)
